Disease: purine nucleoside phosphorylase deficiency
Species: Rattus norvegicus
Database: Alliance of Genome Resources disease annotations
Description: A combined T cell and B cell immunodeficiency that is a rare autosomal recessive metabolic disorder that has material basis in mutation in the PNP gene and characterized mainly by decreased T-cell function.
Identifier: DOID:5813
Synonyms: deficiency of inosine phosphorylase; IMMUNODEFICIENCY DUE TO PURINE NUCLEOSIDE PHOSPHORYLASE DEFICIENCY; nucleoside phosphorylase deficiency; PNP deficiency; PNP-RELATED DISORDER
Parent terms: is a autosomal recessive disease; is a combined T cell and B cell immunodeficiency; is a purine-pyrimidine metabolic disorder
Evidence codes: IEA electronic annotation

Associated genes (1):
- Pnp (purine nucleoside phosphorylase): implicated via orthology, IEA based on PNP (Hsa), Pnp (Mmu)
